Motor Cortex-cluster-PDGFRA+ COL20A1+ Layer 1-6 Oligodendrocyte Precursor Cell
Homo sapiens, Enrichr library Azimuth 2023

Set type: marker genes of a cell type
Resource: https://azimuth.hubmapconsortium.org/

Genes (9):
- OLIG2 (oligodendrocyte transcription factor 2)
- SNX22 (sorting nexin 22)
- COL20A1 (collagen type XX alpha 1 chain)
- KLRC4-KLRK1 (KLRC4-KLRK1 readthrough)
- NKAIN4 (sodium/potassium transporting ATPase interacting 4)
- VCAN (versican)
- COL9A1 (collagen type IX alpha 1 chain)
- GPR37L1 (G protein-coupled receptor 37 like 1)
- PDGFRA (platelet derived growth factor receptor alpha)
